Mitotic DNA Integrity Checkpoint Signaling (GO:0044774)
Homo sapiens, Enrichr library GO Biological Process 2026

Set type: genes annotated to a Gene Ontology biological process
Resource: http://www.geneontology.org/

Genes (16):
- CLSPN (claspin)
- DBF4 (DBF4-CDC7 kinase regulatory subunit)
- ZNF830 (zinc finger protein 830)
- DONSON (DNA replication fork stabilization factor DONSON)
- TICRR (TOPBP1 interacting checkpoint and replication regulator)
- HUS1 (HUS1 checkpoint clamp component)
- HUS1B (HUS1 checkpoint clamp component B)
- TOPBP1 (DNA topoisomerase II binding protein 1)
- SETMAR (SET and mariner transposase domain methyltransferase)
- CHEK2 (checkpoint kinase 2)
- CDC6 (cell division cycle 6)
- NAE1 (NEDD8 activating enzyme E1 subunit 1)
- STK33 (serine/threonine kinase 33)
- RAD17 (RAD17 checkpoint clamp loader component)
- CDC7 (cell division cycle 7)
- ORC1 (origin recognition complex subunit 1)
